# tetrahydrofolyl-poly(glutamate) polymer binding

Organism: Sus scrofa
Source: Gene Ontology annotations
Aspect: molecular function
Evidence codes: IEA electronic annotation

Binding to tetrahydrofolyl-poly(glutamate) polymer.

Genes annotated directly (1):
- FOLH1B (folate hydrolase 1B): enables, IEA

Identifier: GO:1904493
Parent terms: is a small molecule binding
